Transcription factor: CASZ1 (castor zinc finger 1)
Species: Homo sapiens
Database: ChEA3 tissue library, brain
Content: genes co-expressed with the factor in samples of this tissue

Co-expressed genes (300):
OLIG3, DIO3, MSX2, ID1, NR2F1, RPS26, RARRES2, RPL24, RPL14, ADISSP, NR2F2, ID3, ID2, SLC25A6, RPS4XP22, RP11-452G18.2, WNT3A, RPL18, CTD-2248H3.1, AC006386.1, AC012005.1, YIPF2, FAM110A, RPL11, RPS10,
RPS17, MSI1, UBE2I, RP3-476K8.4, BRI3, GATC, NACA, PSMA7, RPL12, RP11-621K7.1, NPM1P25, SERF2, AC090498.1, RP11-36C20.1, RPL32, RPL36, RPS4X, RAD9A, RPS12P5, BTF3, DRAXIN, ATOH1, RPS23, H3-3A, RPS20,
RPL13AP3, ZNF423, RPS8, RPL6, PCBP2, ATP5MG, CTB-63M22.1, RP11-691N7.6, IFITM2, RPS13, CTD-2335O3.2, RPSA, RP11-290O12.1, SNRPF, OR51A9P, RPL22, HNRNPM, LOC102724594, RP11-314A20.1, NACA4P, HINT1, RP11-170L3.2, EEF1A1P40, RPS6, ANKRD19P,
IGF2BP1, RPS21, RPL5P3, AC006022.4, RPL35A, RP11-349G13.2, NDUFA5P8, DEFB133, CYP2A7P1, RP11-160C18.4, MRPS36P2, MRGPRG, RP11-499P1.1, IGKV6D-21, RP11-449D8.3, MTND5P34, CSTP2, RPS7, PTBP1, SNRPGP19, IGHVII-78-1, AC151960.1, CTD-2206N4.1, RP11-228O6.2, CHEK2P5,
METRN, DUX4L8, ZNF90, CYP4A43P, RP11-478L17.1, RP11-575M4.1, DEFA9P, RP4-555N2.4, RP11-22K10.1, LL22NC03-48A11.14, OR8L1P, RP11-121C1.1, UGT2B24P, FCF1P9, TRBV23OR9-2, OR51H2P, CT476828.1, CT476828.10, CT476828.12, CT476828.13, CT476828.14, CT476828.16, CT476828.17, CT476828.18, CT476828.19,
CT476828.2, CT476828.23, CT476828.24, CT476828.25, CT476828.3, CT476828.4, CT476828.6, CT476828.9, NDUFB2P1, OR7L1P, MTND1P30, RP11-213L8.1, CYP46A4P, CRABP1, OR7H2P, AC074033.1, MRPS35P2, CTD-2151L9.2, ELOCP15, ELOCP8, NPAP1P7, RP11-541H12.1, RP1-232L22__A.1, IGHV3OR16-6, FTLP18,
CYCTP, TRBV22OR9-2, MTCYBP8, AC026185.1, RFPL4AP7, SLC25A47P1, AC003958.6, RP11-598F17.2, RPL22P5, DEFB105B, PTMAP6, RP11-140C18.2, RP11-138A23.1, RP11-31A23.1, RP11-153F5.2, RP11-324E6.4, USP9YP22, TRAJ50, RP11-182J1.11, AC092566.1, RP11-221H10.1, RP13-77O11.11, AL591704.9, RP11-524L6.3, RP11-292K15.1,
RP11-583F24.3, CTD-2331H12.9, RAB9AP5, KRTAP9-7, AC114755.2, AC004062.2, RFPL4AP5, OR7G15P, CTD-2267G17.2, RP13-60P5.2, ENPP7P13, AC006070.12, RP11-373D7.1, RP1-43O17.2, RP11-357E16.1, HSPE1P24, RP5-1014O16.9, AP000350.8, RP11-567B20.1, RP11-413N13.1, RP11-73B8.3, TRAJ56, KRTAP12-4, TRDJ1, TRAJ59,
IGKV2D-36, PRYP4, PLCE1P1, IGKV1OR2-11, IGKV1OR2-9, RP11-539E17.3, IGLV3-7, RP1-249C1.1, SPRR2C, IGLC4, LL22NC03-84E4.13, GU182351.11, RP11-379I19.2, PRR20FP, RP11-196I18.2, RP13-77O11.8, SSX15P, RP11-510N19.3, MTND3P24, RP11-557C9.3, XXBAC-BPG299F13.16, CH17-223I5.10, RP11-143N13.4, USP9YP15, TRAJ60,
CXorf51B, USP9YP33, AC007967.2, DUX4L1, DUX4L2, DUX4L3, DUX4L5, DUX4L6, LL22NC03-102D1.16, RP11-564H18.1, TSPY25P, PGBD4P6, MTND3P20, RP11-314A15.3, TRAPPC2P4, UBE2V1P4, AC015818.6, RP11-483E23.5, KRTAP9-11P, RPL37P21, CTD-2526L21.2, RPL7AP13, RP11-366N18.5, RP5-964H19.4, RP5-1021I20.7,
AC009121.1, TSPY18P, TSPY19P, RP11-136B18.1, RP11-163I18.2, ELOCP35, RP11-302I18.1, AC053503.2, RP11-468N14.4, GS1-388B5.8, RP11-5P18.11, CTD-3216D2.4, RP11-552E4.4, IGHVII-67-1, KRTAP9-10P, IGHJ1P, IGLV3-30, ELOCP12, ELOCP6, AC005042.1, AC006499.9, AC008622.1, AC010518.2, AC011380.1, AC012363.1,
AC016734.1, AC022210.1, AC026449.1, AC055866.1, AC063956.1, AC063956.2, AC069499.1, AC073130.2, AC098784.1, AC104581.1, AC105009.1, AL135842.1, AL138751.1, AL158839.1, AL162426.1, AL356135.1, AP001888.1, CH17-184J24.5, CR759815.1, CR847794.1, CT476828.15, CT476828.7, CT476828.8, GU182339.12, GU182339.6
